Organism: Homo sapiens
Source: ChEA3 tissue library, lymphatic
Content: genes co-expressed with the factor in samples of this tissue

Co-expressed genes (300):
OR5AN2P, RNF126P1, CCER1, H2BC2P, RP11-154P18.2, ASNSP3, GJC3, KHSRPP1, AC138028.1, MT1DP, CLDN34, CYP4F10P, LGALS9DP, REG3A, RP11-119J18.1, RP11-1281K21.2, CTB-14A14.1, RP11-496I2.8, PYY2, IZUMO3, RP11-382F24.1, ADAM21, OR56A7P, SIX5, GET1P1,
FAM27B, JMJD8, CLCA3P, SSMEM1, SELENON, KRT18P22, HMGB1P18, HOXA7, OOSP1P2, RP11-529H20.3, RP11-241I20.5, DPPA2P2, GUCY2EP, RP11-348H3.4, HOXA4, DCST1, RP11-932O9.3, ACAA1, XXBAC-BPG299F13.15, RP11-481L19.2, OPN1MW2, RP11-104H15.12, OR6E1P, RP11-179A10.3, RP11-144A16.3,
OR6F1, RP3-369A17.2, GFER, AC073135.8, CICP6, RP11-550I24.3, CTB-25J19.1, RPL36AP43, CERS2, FAM81B, SPACA4, AC126365.1, CTNS, AHCY, MSMB, CDC50CP, MTCO1P7, BCAR1P1, NME2, CSAG2, NOMO2, NBPF21P, GNAT2, CYP4F44P, NCOR1P1,
MTX1, RP11-1223D19.2, RCL1, UBL4B, RP11-1036E20.7, RP11-294C11.11, MAPK8IP1, AC027682.1, PPP1R2P4, RP11-723O4.3, ACSM4, FAM86KP, TBCE, SNX18P26, CTC-312O10.2, P4HB, RP11-215A19.2, EIF4HP2, CT83, VXN, RP11-12A20.13, EEF2KMT, RNASEH1P2, ODF4, RP11-218E15.1,
SYT3, NOMO1, SLC18A3, RP11-588F10.1, RCC1, NLGN2, PTP4A1P2, ZNF593, AP000347.4, RP11-741G21.1, PTMAP4, CKS1BP3, CYP2G1P, MMP24OS, KRT18P48, CTB-60B18.10, PCBP4, RP11-746M1.2, KRT18P60, MTND3P17, NOB1, RRP12, IGHD3-3, RP11-403B2.10, CTD-2135J3.4,
CTXND1, RNF2P1, SMARCE1P6, ARHGAP42P3, NPAS2, CTD-2649C14.1, SNAPC1, AARSD1, DDN, STUB1, INHA, RP11-727A23.8, LRRC37A11P, RP11-159D12.5, NT5C1B, OR7E39P, VN1R107P, RP5-905H7.10, MLEC, PRM2, ATP6V0CP3, ZBED3, NOMO3, NR2F1, TOMM40,
ZP3RP, ZNF205, PPP1R2P2, AC171558.2, RPSAP65, NBEAP3, TEKT4, DGKK, FGF7P1, TULP3P1, AK1, AC000041.10, RP11-481L19.3, OR2Q1P, ARHGDIA, TPTE2, VPS9D1, RPS26P6, C3orf22, UBE2U, FAM74A3, C1QTNF9B, COQ9, MPDU1, AC025263.3,
TMEM238L, SLC9C2, C3orf86P, CALML6, OR1D5, PIERCE1, KDELR1, GRAMD1A, HERC2P7, HSPE1P5, USP17L17, TPT1P8, GLYATL1P1, RCN1, SEC16B, GALNT2, RPL23AP24, OS9, GNPNAT1, FAM187A, TGFBR3L, RP11-125O5.2, ADAM5, TRABD2B, CDK3,
USP9YP10, TP53TG3D, GUCY2D, TRIOBP, HHIPL2, ARMH2, FAM151A, NRG1, PHB1, RP13-444K19.1, DAGLA, ZIC3, SCN8A, RP11-846F4.14, AC009237.17, AC009238.7, OR4N2, RP11-1281K21.1, ZNF598, POFUT1, GUCY2C, RECQL4, DEFB109A, SLC50A1, GCSH,
BMS1P21, RP11-96L14.7, RP11-474N8.9, SLX1A, PRKCSH, DPPA5, UBXN8, SLC25A24P2, RP11-760D2.10, HOXA3, CCDC13, RP11-368M16.7, RP11-131M6.1, ARMCX3, RP11-74M13.6, PRDX1, RP11-983G14.2, NBPF4, RP13-512J5.1, OR4F5, ZNRF2P2, NCOR1P2, TPBGL, ZNF883, AC244489.1,
RP11-182J1.14, BCAR1P2, RAB40A, MED28P8, VEPH1, KCNJ10, FRMD8P1, FAM50A, STOML3, RP1-159A19.3, RPL13AP5, NUDT7, PRNT, RP3-399J4.2, MANEAL, CCDC86, RP11-322N21.2, RP13-210D15.9, RP11-553K23.2, DESI1, NIFKP2, REP15, FAM91A1, ANKRD24, MRPS2,
EOLA2, CYP4F25P, MARCHF11, SEC22B, TMEM256-PLSCR3, RAET1G, CAPN5, PRAMEF13, SLX9P3, NXT1P1, OR2A9P, RP11-249L12.1, RFPL1, TSLIG3A, SERPINH1, CGB7, SEPTIN2, FAR2P2, CTD-2269E23.2, RP11-98L5.4, TEKT4P2, DLX1, RP11-307F22.2, RP1-152L7.5, RP11-250H24.2

Transcription factor: FOXD4L6 (forkhead box D4 like 6)
